Gene list: NB10
Species: Homo sapiens
Database: Harmonizome dataset Sanger Dependency Map Cancer Cell Line Proteomics
Link: https://cellmodelpassports.sanger.ac.uk/passports/SIDM00259
Set type: cell line
Association: gene-cell line associations by differential expression of genes across cell lines
Measurement: protein expression by mass spectrometry

Higher abundance (99):
OXLD1, CHAMP1, SRSF1, RNF2, ISOC1, MYEF2, CEP131, STX2, MATR3, IPO9, SLC35D3, HNRNPK, PALM, ZMYND8, CEP44, DCAF7, LUC7L, PRPH, CC2D1B, GPSM1, ACAD10, RPRD2, GLYR1, SMYD3, NHSL3,
PHYHIPL, TP53I3, SUGP2, PRCC, UBE2T, HNRNPU, PLD3, ZC3H11A, HNRNPA0, GAP43, POLR2A, TRA2A, MBTD1, SSH3, CBX8, PARP1, DHX9, QDPR, KLHL7, TUBB3, HAGH, COIL, MFSD1, TRIO, DDX39B,
CRABP1, KIF21A, SFPQ, NCBP1, PPP1R12BP1, ZBTB40, CENPV, BAZ1B, ENAH, HNRNPDL, RBMX, GNB1, AIDA, ENTPD8, TRBV7-1, CCDC117, SAMD1, CEP170, RBBP5, TMOD2, SRSF7, MYO7A, PRR3, ATP7A, PWWP2A,
RRN3, PTBP1, DDX17, STMN2, GNG2, HNRNPR, ALYREF, POGZ, TBCC, ACTR1A, GNAO1, HDAC2, NVL, FLAD1, TBCE, TNS3, LYN, RCOR3, PRPF4, LOC105369971, FH, GDI1, NSMCE2, EPHB2

Lower abundance (97):
- ACAA1 (acetyl-CoA acyltransferase 1)
- ACAD8 (acyl-CoA dehydrogenase family member 8)
- ACE (angiotensin I converting enzyme)
- ACO1 (aconitase 1)
- ACY3 (aminoacylase 3)
- AIFM2 (AIF family member 2, ferroptosis suppressor)
- AK5 (adenylate kinase 5)
- ALG1 (ALG1 chitobiosyldiphosphodolichol beta-mannosyltransferase)
- ALG11 (ALG11 alpha-1,2-mannosyltransferase)
- ANXA11 (annexin A11)
- AP1AR (adaptor related protein complex 1 associated regulatory protein)
- APOL4 (apolipoprotein L4)
- ARAP1 (ArfGAP with RhoGAP domain, ankyrin repeat and PH domain 1)
- ARFGEF2 (ARF guanine nucleotide exchange factor 2)
- ARID3A (AT-rich interaction domain 3A)
- ARMC10 (armadillo repeat containing 10)
- ASMTL (acetylserotonin O-methyltransferase like)
- B2M (beta-2-microglobulin)
- BCL10 (BCL10 immune signaling adaptor)
- BNIP1 (BCL2 interacting protein 1)
- C19orf25 (chromosome 19 open reading frame 25)
- CA2 (carbonic anhydrase 2)
- CD59 (CD59 molecule (CD59 blood group))
- CGN (cingulin)
- CLCC1 (chloride channel CLIC like 1)
- COX8A (cytochrome c oxidase subunit 8A)
- CWC22 (CWC22 spliceosome associated protein)
- DCAF16 (DDB1 and CUL4 associated factor 16)
- DCTD (dCMP deaminase)
- DDX28 (DEAD-box helicase 28)
- DLL3 (delta like canonical Notch ligand 3)
- DMD (dystrophin)
- ERGIC2 (ERGIC and golgi 2)
- ERMP1 (endoplasmic reticulum metallopeptidase 1)
- ERP29 (endoplasmic reticulum protein 29)
- ERP44 (endoplasmic reticulum protein 44)
- EXOSC1 (exosome component 1)
- FXN (frataxin)
- GDF15 (growth differentiation factor 15)
- GLT8D1 (glycosyltransferase 8 domain containing 1)
- GLYCTK (glycerate kinase)
- GOLPH3L (golgi phosphoprotein 3 like)
- GOLT1B (golgi transport 1B)
- GTF2E2 (general transcription factor IIE subunit 2)
- HDAC1 (histone deacetylase 1)
- IREB2 (iron responsive element binding protein 2)
- LIMD1 (LIM domain containing 1)
- LOC100128898 (latexin pseudogene)
- LOC105376613 (uncharacterized LOC105376613)
- MGA (MAX dimerization protein MGA)
- MTMR14 (myotubularin related protein 14)
- NBEAL1 (neurobeachin like 1)
- NFATC2IP (nuclear factor of activated T cells 2 interacting protein)
- NOL10 (nucleolar protein 10)
- NRG1 (neuregulin 1)
- NT5E (5'-nucleotidase ecto)
- NTNG1 (netrin G1)
- PEX16 (peroxisomal biogenesis factor 16)
- PML (PML nuclear body scaffold)
- POLR1E (RNA polymerase I subunit E)
- PON2 (paraoxonase 2)
- PRKAG1 (protein kinase AMP-activated non-catalytic subunit gamma 1)
- PRKCI (protein kinase C iota)
- RAD18 (RAD18 E3 ubiquitin protein ligase)
- RCN1 (reticulocalbin 1)
- RIOK2 (RIO kinase 2)
- RNF7 (ring finger protein 7)
- ROCK1 (Rho associated coiled-coil containing protein kinase 1)
- RPP25L (ribonuclease P/MRP subunit p25 like)
- RRBP1 (ribosome binding protein 1)
- SENP1 (SUMO specific peptidase 1)
- SH3BP4 (SH3 domain binding protein 4)
- SLC38A2 (solute carrier family 38 member 2)
- SP3 (Sp3 transcription factor)
- SRA1 (steroid receptor RNA activator 1)
- SRXN1 (sulfiredoxin 1)
- STRN (striatin)
- STX5 (syntaxin 5)
- SYNRG (synergin gamma)
- SYPL1 (synaptophysin like 1)
- TBC1D23 (TBC1 domain family member 23)
- TEX264 (testis expressed 264, ER-phagy receptor)
- TOMM5 (translocase of outer mitochondrial membrane 5)
- TOR1B (torsin family 1 member B)
- TPD52L2 (TPD52 like 2)
- TRIT1 (tRNA isopentenyltransferase 1)
- TYMS (thymidylate synthetase)
- UBIAD1 (UbiA prenyltransferase domain containing 1)
- UBL7 (ubiquitin like 7)
- UBP1 (upstream binding protein 1)
- UNG (uracil DNA glycosylase)
- USP16 (ubiquitin specific peptidase 16)
- UTRN (utrophin)
- VASP (vasodilator stimulated phosphoprotein)
- YBX3 (Y-box binding protein 3)
- ZBTB7A (zinc finger and BTB domain containing 7A)
- ZBTB7B (zinc finger and BTB domain containing 7B)
